Organism: Homo sapiens
Source: Probes & Drugs

Targets (5):
- DRD2 (dopamine receptor D2): cellular pActivity 7.48
- ADRA1A (adrenoceptor alpha 1A): cellular pActivity 7.99
- HTR1A (5-hydroxytryptamine receptor 1A): biochemical pActivity 7.43
- HTR2A (5-hydroxytryptamine receptor 2A): cellular pActivity 9.02
- KCNH2 (potassium voltage-gated channel subfamily H member 2): cellular pActivity 6.29

Compound: PD092222
